# GLRA3

Organism: Homo sapiens
Source: miEAA, NPInter mature

microRNAs (11):
- hsa-miR-329-3p
- hsa-miR-524-3p
- hsa-miR-362-3p
- hsa-miR-587
- hsa-miR-769-3p
- hsa-miR-579-3p
- hsa-miR-103b
- hsa-miR-410-3p
- hsa-miR-520d-3p
- hsa-miR-655-3p
- hsa-miR-1228-3p
